# Dihydropteridine reductase deficiency

Organism: Homo sapiens
Source: Enrichr library Rare Diseases AutoRIF Gene Lists
Set type: genes associated with a disease
Resource: https://amp.pharm.mssm.edu/geneshot/

Genes (230):
ABO, ACADM, ADA, ADSL, AFP, AGA, ANG, ANKAR, APOB, APOE, APP, ARC, ARSA, ARSL, ASCL1, ATR, BAD, BCKDHB, BCR, BDNF, BGLAP, BIK, BOLL, BRCA1, C2,
C3, C6, CA1, CA2, CA3, CAD, CARS1, CASP8, CAST, CBL, CBS, CCR5, CCS, CD2, CD36, CD4, CD46, CD69, CDC42, CEBPA, CFD, CFP, CFTR, CGA, CHAT,
CIT, CKB, CNP, COIL, COL1A1, COL1A2, COMT, CTNS, CTSL, CYP1B1, CYP21A2, CYP27B1, CYP2D6, DAO, DCC, DCT, DDC, DHFR, DIO3, DLG4, DLK1, DMD, DNAJC12, DPYSL2, DRD4,
EFS, EGR2, EMD, ENO1, FAH, FAIM, FAS, FH, FLG, FMR1, FOLR1, FXYD2, FZD4, G6PD, GAL, GALT, GAST, GCH1, GFAP, GPI, GPT, GPX3, HBA1, HCRT, HEXB,
HMGA2, HNF1A, HNF1B, HNRNPA1, HP, HPD, HRC, IGF1, IGFBP3, IL10, IL6, INA, INS, ITCH, KIT, KL, KLF1, KLF4, KRT1, KRT14, KY, LAT, LAT2, LIF, LPO,
LPP, MADD, MAG, MAK, MAL, MALL, MAOA, MAOB, MARCO, MBP, MECP2, MICA, MIP, MMP13, MPG, MPL, MPO, MS4A3, MSC, MSN, MTHFR, MYC, MYOC, NEB, NEU2,
NIPSNAP1, NNAT, NOS2, NOS3, NPHS2, NUCLEOLIN, OTC, OXCT1, PAH, PALM, PAM, PCBD1, PCNA, PDF, PGAM1, PGD, PGM1, PHC1, PIP, PKD2, PKM, PNP, POLE, POMC, PON1,
POTEC, PRC1, PRKN, PRL, PRLR, PSD, PTER, PTH, PTS, QDPR, RABEP1, RAC1, RAN, REL, REN, RHEB, RHO, RHOA, RIDA, RS1, RYR1, RYR2, RYR3, SACS, SCD,
SERPINA1, SERPINC1, SLC25A13, SLC3A1, SLC7A5, SMPD1, SNAP25, SOSTDC1, SOX2, SPP1, SPR, SRY, SST, SYN2, TAT, TCTA, TERT, TF, TG, THBS1, TLE5, TNF, TPH1, TPH2, TRAC,
TTR, TYR, UBC, USP45, WT1
